HP_Z_BAND_STREAMING
Homo sapiens, MSigDB 2026.2.Hs, Human Phenotype Ontology

Z-band streaming. Streaming or smearing of the Z band, which is then no longer confined to a narrow zone which bisects the I band. The Z disk may extend across the I band or the entire sarcomere in a zigzag manner. Focal thickening, smudging, and blurring of the Z band takes place concurrently. Myofibrillar disorganization is a frequent but not invariable accompanying change. [PMID:1180479, PMID:22028589]

Exact source: HP:0020203

Members (10):
ACTN2, CFL2, DES, FXR1, HSPB8, KY, SQSTM1, TNNT1, TUBA4A, UNC45B
